Organism: Saccharomyces cerevisiae S288C
Source: Saccharomyces Genome Database phenotype annotations

Genes whose perturbation gives this phenotype (77):
- ABD1 (mRNA (guanine-N7)-methyltransferase): null, heterozygous diploid, competitive growth PMID:18975972
- ACS1 (acetate--CoA ligase 1): null, heterozygous diploid, competitive growth PMID:18975972
- ADP1 (putative ATP-dependent permease ADP1): null, heterozygous diploid, competitive growth PMID:18975972
- AHC1 (Ahc1p): null, heterozygous diploid, competitive growth PMID:18975972
- APN2 (DNA-(apurinic or apyrimidinic site) lyase APN2): null, heterozygous diploid, competitive growth PMID:18975972
- ASR1 (ubiquitin-protein ligase ASR1): null, heterozygous diploid, competitive growth PMID:18975972
- ATP5 (F1F0 ATP synthase subunit 5): null, heterozygous diploid, competitive growth PMID:18975972
- BCK2 (Bck2p): null, heterozygous diploid, competitive growth PMID:18975972
- BFR1 (Bfr1p): null, heterozygous diploid PMID:18975972; null, heterozygous diploid, competitive growth PMID:18975972
- CBP6 (Cbp6p): null, heterozygous diploid, competitive growth PMID:18975972
- CHK1 (serine/threonine protein kinase CHK1): null, heterozygous diploid, competitive growth PMID:18975972
- CIN8 (kinesin motor protein CIN8): null, heterozygous diploid, competitive growth PMID:18975972
- CRR1 (putative glycosylase): null, heterozygous diploid, competitive growth PMID:18975972
- CTF19 (Ctf19p): null, heterozygous diploid, competitive growth PMID:18975972
- ECM1 (Ecm1p): null, heterozygous diploid, competitive growth PMID:18975972
- ECM10 (Hsp70 family ATPase ECM10): null, heterozygous diploid PMID:18975972; null, heterozygous diploid, competitive growth PMID:18975972
- ECM31 (3-methyl-2-oxobutanoate hydroxymethyltransferase): null, heterozygous diploid, competitive growth PMID:18975972
- ELO3 (fatty acid elongase ELO3): null, heterozygous diploid, competitive growth PMID:18975972
- ERG28 (Erg28p): null, heterozygous diploid, competitive growth PMID:18975972
- FUI1 (uridine permease): null, heterozygous diploid, competitive growth PMID:18975972
- GCD1 (translation initiation factor eIF2B subunit gamma): null, heterozygous diploid PMID:18975972; null, heterozygous diploid, competitive growth PMID:18975972
- GCN1 (Gcn1p): null, heterozygous diploid, competitive growth PMID:18975972
- GIN4 (protein kinase GIN4): null, heterozygous diploid, competitive growth PMID:18975972
- HFI1 (Hfi1p): null, heterozygous diploid, competitive growth PMID:18975972
- HIR2 (Hir2p): null, heterozygous diploid, competitive growth PMID:18975972
- HST4 (NAD-dependent histone deacetylase HST4): null, heterozygous diploid PMID:18975972; null, heterozygous diploid, competitive growth PMID:18975972
- IMP2 (endopeptidase catalytic subunit): null, heterozygous diploid, competitive growth PMID:18975972
- INH1 (ATPase inhibitor): null, heterozygous diploid, competitive growth PMID:18975972
- INP51 (phosphoinositide 5-phosphatase INP51): null, heterozygous diploid, competitive growth PMID:18975972
- INP53 (phosphatidylinositol-3-/phosphoinositide 5-phosphatase INP53): null, heterozygous diploid, competitive growth PMID:18975972
- LYS2 (L-aminoadipate-semialdehyde dehydrogenase): null, heterozygous diploid, competitive growth PMID:18975972
- MBF1 (multiprotein-bridging factor 1): null, heterozygous diploid, competitive growth PMID:18975972
- MBP1 (transcription factor MBP1): null, heterozygous diploid, competitive growth PMID:18975972
- MEP3 (ammonium permease MEP3): null, heterozygous diploid, competitive growth PMID:18975972
- MGA2 (Mga2p): null, heterozygous diploid, competitive growth PMID:18975972
- MPD2 (protein disulfide isomerase MPD2): null, heterozygous diploid, competitive growth PMID:18975972
- MRC1 (chromatin-modulating protein MRC1): null, heterozygous diploid PMID:18975972; null, heterozygous diploid, competitive growth PMID:18975972
- MTE1 (Mte1p): null, heterozygous diploid, competitive growth PMID:18975972
- NCB2 (negative cofactor 2 transcription regulator complex subunit NCB2): null, heterozygous diploid, competitive growth PMID:18975972
- NOT5 (CCR4-NOT core subunit NOT5): null, heterozygous diploid, competitive growth PMID:18975972
- NUP42 (FG-nucleoporin NUP42): null, heterozygous diploid, competitive growth PMID:18975972
- OST4 (olichyl-diphosphooligosaccharide--protein glycotransferase OST4): null, heterozygous diploid, competitive growth PMID:18975972
- PAC10 (tubulin-binding prefolding complex subunit PAC10): null, heterozygous diploid, competitive growth PMID:18975972
- PBS2 (mitogen-activated protein kinase kinase PBS2): null, heterozygous diploid PMID:18975972; null, heterozygous diploid, competitive growth PMID:18975972
- PCL7 (Pcl7p): null, heterozygous diploid, competitive growth PMID:18975972
- PEP12 (SNAP receptor PEP12): null, heterozygous diploid, competitive growth PMID:18975972
- PIF1 (DNA helicase PIF1): null, heterozygous diploid, competitive growth PMID:18975972
- POM152 (Pom152p): null, heterozygous diploid, competitive growth PMID:18975972
- POT1 (acetyl-CoA C-acyltransferase): null, heterozygous diploid, competitive growth PMID:18975972
- PRP18 (mRNA splicing protein PRP18): null, heterozygous diploid, competitive growth PMID:18975972
- RAS2 (Ras family GTPase RAS2): null, heterozygous diploid PMID:18975972; null, heterozygous diploid, competitive growth PMID:18975972
- RBK1 (putative ribokinase): null, heterozygous diploid, competitive growth PMID:18975972
- RGP1 (Rgp1p): null, heterozygous diploid, competitive growth PMID:18975972
- ROT2 (glucan 1,3-alpha-glucosidase ROT2): null, heterozygous diploid, competitive growth PMID:18975972
- RPL37B (60S ribosomal protein eL37 RPL37B): null, heterozygous diploid, competitive growth PMID:18975972
- RPP1A (ribosomal protein P1 RPP1A): null, heterozygous diploid, competitive growth PMID:18975972
- SAM1 (methionine adenosyltransferase SAM1): null, heterozygous diploid PMID:18975972; null, heterozygous diploid, competitive growth PMID:18975972
- SCW11 (putative glucan endo-1,3-beta-D-glucosidase): null, heterozygous diploid, competitive growth PMID:18975972
- SFL1 (Sfl1p): null, heterozygous diploid, competitive growth PMID:18975972
- SKI3 (SKI complex subunit tetratricopeptide repeat protein SKI3): null, heterozygous diploid, competitive growth PMID:18975972
- SOL1 (Sol1p): null, heterozygous diploid, competitive growth PMID:18975972
- SPA2 (Spa2p): null, heterozygous diploid, competitive growth PMID:18975972
- SPP381 (U4/U6-U5 snRNP complex subunit SPP381): null, heterozygous diploid, competitive growth PMID:18975972
- SSD1 (mRNA-binding translational repressor SSD1): null, heterozygous diploid, competitive growth PMID:18975972
- SVF1 (Svf1p): null, heterozygous diploid, competitive growth PMID:18975972
- TIF1 (translation initiation factor eIF4A): null, heterozygous diploid PMID:18975972; null, heterozygous diploid, competitive growth PMID:18975972
- TIF4631 (translation initiation factor eIF4G): null, heterozygous diploid, competitive growth PMID:18975972
- TIF4632 (translation initiation factor eIF4G): null, heterozygous diploid, competitive growth PMID:18975972
- TIR4 (Tir4p): null, heterozygous diploid, competitive growth PMID:18975972
- UBC11 (putative E2 ubiquitin-protein ligase UBC11): null, heterozygous diploid PMID:18975972; null, heterozygous diploid, competitive growth PMID:18975972
- UTP10 (snoRNA-binding rRNA-processing protein UTP10): null, heterozygous diploid, competitive growth PMID:18975972
- VAM7 (Vam7p): null, heterozygous diploid, competitive growth PMID:18975972
- YBL028C (ribosome biogenesis protein): null, heterozygous diploid, competitive growth PMID:18975972
- YLL054C (uncharacterized protein): null, heterozygous diploid, competitive growth PMID:18975972
- YPS1 (aspartyl protease): null, heterozygous diploid PMID:18975972; null, heterozygous diploid, competitive growth PMID:18975972
- YSA1 (ADP-ribose diphosphatase): null, heterozygous diploid, competitive growth PMID:18975972
- ZIP2 (Zip2p): null, heterozygous diploid, competitive growth PMID:18975972

Phenotype: resistance to chemicals: decreased (St. John's wort extract)
Parent terms: is a resistance to chemicals: decreased
